Organism: Candida dubliniensis CD36
Source: Gene Ontology annotations
Aspect: biological process
Evidence codes: IEA electronic annotation

Genes annotated directly: acts upstream of or within, IEA (5):
- DUR35 (Dur35p)
- DUR32 (Dur32p)
- DUR3 (Dur3p)
- DUR4 (Dur4p)
- DUR7 (Dur7p)

GO term: urea transmembrane transport
The process in which urea, the water-soluble compound H2N-CO-NH2, is transported from one side of a membrane to the other by means of some agent such as a transporter or pore.
Identifier: GO:0071918
Synonyms: urea membrane transport
Parent terms: is a urea transport; is a transmembrane transport
